Ribosome biogenesis
Homo sapiens, Human Protein Atlas

Genes (96):
AFG2A, AFG2B, AIRIM, AK6, BMS1, BOP1, BRIX1, BUD23, BYSL, C1QBP, CINP, DCAF13, DDX28, DDX3X, DDX51, DDX55, DDX56, DHX30, DKC1, DROSHA, EBNA1BP2, EFL1, EIF6, EMG1, ERAL1,
FASTKD2, FCF1, FRG1, FTSJ3, GAR1, GNL2, GNL3L, GTF3A, GTPBP10, GTPBP4, HEATR1, HEATR3, IMP3, IMP4, ISG20L2, KRR1, LTV1, MALSU1, MIURF, MPHOSPH10, MRTO4, MTERF3, MTG2, MYBBP1A, NAF1,
NHP2, NIP7, NOL11, NOL7, NOP10, NOP14, NOP2, NOP53, NOP56, NOP58, NSA2, NSUN4, NVL, PAK1IP1, PES1, PRKDC, PWP1, RCL1, RIOK1, RIOK2, RIOK3, RIOX2, RPF1, RPF2, RRP36,
RRS1, RSL24D1, SBDS, SDAD1, SDE2, TMA16, TSR1, TSR3, UTP14A, UTP14C, UTP15, UTP23, UTP4, WDR12, WDR43, WDR75, XRCC5, ZNF593, ZNF622, ZNF658, ZNHIT6
